# NCIH660

Organism: Homo sapiens
Source: Harmonizome dataset CCLE Cell Line Gene Expression Profiles
Set type: cell line
Association: gene-cell line associations by differential expression of gene across cell lines
Measurement: gene expression by microarray

Homo sapiens (human) lung; small cell lung cancer cell line, extrapulmonary origin; established from a 63 years adult caucasian male. Morphology: epithelial; cell type: neuroendocrine; Tumor stage E; derived from metastatic site: lymph node. (BRENDA Tissue and Enzyme Source Ontology, BTO_0001970)

High expression (433):
LOC284578, LINC00574, CYP4X1, SFTA3, MIR497HG, LRRCC1, SLC25A36, IP6K3, ZNF214, SCRIB, ZC3H10, FAM149B1, STOX1, APOC1P1, PHYH, CDKN2C, C12orf56, PDCD6, SPMAP2, SERTM1, LOC284837, TCF24, ABLIM2, ZNF396, BMP8A,
LINC00242, NEUROG3, OPRK1, SAXO5, ZNF554, LOC728613, SFRP5, BEND7, ZNF302, UBXN2B, NEURL1B, SYBU, CCDC66, CFAP70, COL21A1, IQCN, SYT6, CALML3, SIX3, HLA-DQB2, NR1D2, RBM12B, APPL1, ACADL, ZNF7,
SLX4IP, ANXA7, KIAA0753, COQ10A, NKX2-1-AS1, TIMELESS, KLF10, PRLHR, ZNF250, R3HDM2, ADRA2A, FLJ21369, CERS4, LRRC14, ALKBH6, TSPEAR, SDHAF1, LOC100130502, ZMIZ1, PRMT8, USP1, MBIP, DLL1, TMEM80, XCL1,
PAN2, DCLRE1C, KRTAP1-3, SCGB1D1, SLC60A1, RHBDF1, ZNF16, PCDHA9, DVL2, CCNE2, CNGB3, INTS4P1, RCAN3, PPP1R21, TOX3, DNAI2, NSUN7, MVB12B, SFTPB, ANO5, ZMYND10, DCAF12L2, SLFNL1, HAUS5, HMGN3,
ACTL6A, CCDC7, LIN37, RNPC3, ZNF567, DYNLT1, TULP4, ESCO1, ZNF606, RNF146, ZNF565, ZNF251, FBXL4, SNHG6, NKX2-1, PRIM1, ZNF503, SNX16, DPY19L2P3, HFM1, SCGB2A1, ZNF835, LHCGR, ANKHD1, U2AF1L4,
EBAG9, MYRIP, BLOC1S1, TP53BP2, ZNF34, TRNAU1AP, KIF26A, NEK4, DRD2, RB1CC1, IFT57, BARD1, HSD17B6, KCNK9, OLFM1, PRXL2A, ZBTB8A, ZNF568, SLC25A48, EMX1, SDR39U1, KIF19, LACTB2, ZNF266, COLCA1,
MTERF3, COX20, AK9, DISP3, LOC401176, ZNF274, CEP192, NHS, ATP5IF1, RAMP1, KCTD19, CA10, TMEM260, TRIQK, TPD52, ARHGEF19, HS3ST5, PTGES3, ANAPC16, ZC2HC1A, AMH, RALYL, ITIH4, RIMS2, G6PC2,
ZNF571, CD47, CHD6, CSPP1, PPIEL, WDR6, GUSB, PRDM13, FRMD6-AS1, GABARAP, ZFAND1, CYP2B7P, CAMTA1, ARHGAP39, LOC100499489, TIGD3, ZNF260, FAM227B, NABP2, KANSL1L, STOX2, LMBRD1, LAMP3, VIRMA, USP54,
GPR158, ZNF252P, JUN, GARRE1, SMC5, ZSCAN16, ZXDB, ENY2, FOXB1, CACNA1E, PCBD1, STXBP5L, PHIP, ATAD2, VPS13B, CHST1, GPR137C, GPC3, CSAD, SLC35F1, ZFP14, PIN4, ACTR10, PCNA, ZNF506,
ANKRD6, CCDC85A, IER3IP1, CEACAM6, HUNK, FAM13A, CCDC24, EFCAB7, ZNF620, SMARCC2, SYT17, ZC3H14, LGI2, MAPK13, CNKSR3, ZBTB8B, ZNF706, FYB2, IL17RB, CLDN7, EFHC1, SIAH3, RDH16, ELF3, EPHB1,
DTNA, ZNF502, ARMC1, CDK1, CHRM4, ZNF740, GOLGA7B, DEPDC1B, NVL, TTC39A, TCERG1L, GNAL, RAB2A, EYA1, POLR2K, KLHDC2, RASEF, ZNF420, CEBPG, ZNF708, ADGRB3, MCM9, ZNF30, ECHDC2, SRP9,
FIG4, OXR1, ODAD1, CRTAC1, FSCN2, ZNF204P, TMEM61, SNHG32, ZNF572, MDH1B, ZNF585A, GKAP1, ZNF77, ADCY5, SMAP1, ZDHHC13, CRBN, SLC34A2, SRSF7, SGO1, PABPC3, ZBTB20, SARNP, RIMKLA, MTMR9LP,
ENPP5, ARL6IP1, ANOS1, C17orf100, ADCK5, ZNF566, BLZF1, SORCS2, CYP4Z1, ACADVL, SEZ6, LOC151121, STAU2, RAD21, GRIPAP1, UBB, COPZ1, BAALC, SANBR, CCDC191, RNF183, ZFP41, NHLH2, MICU1, UBA2,
TOGARAM1, AMER3, MPPE1, PLPP2, FXYD6, PLXNA2, NDUFAF6, GUCY1B2, SLC35B3, SLC5A9, ZFP62, NISCH, MICOS10, ZNF211, LOC100506236, CYP1A1, ZBED5, REV3L, CFAP20DC, NEK8, CCDC6, TAF2, FBN3, EIF1B, SYCP2,
ASCL1, SLBP, MAF, TIGD5, ENTPD3, OVOL2, AP5M1, IMPA2, KLHDC9, BEX5, ZNF594, RPRM, ASRGL1, CNTN4, SLC25A5-AS1, MUTYH, C8orf82, SIMC1, TMEM67, MARCHF11, RAB40C, PCBP2, TRAPPC8, CCNO, MALAT1,
PTK2, DNAAF1, MCOLN3, OR7D2, MAF1, SPTB, SLC25A21, GRIK3, H2AZ2, RASAL1, ZNF559, GPS2, RET, CRYBA2, HNRNPA1, RALGAPA1, ETV2, ZNF133, TBXT, ERCC6L2-AS1, PDIK1L, TTC39B, ZBTB7C, LOC283731, FBXO5,
HAR1A, ZNF75A, PRSS16, ETV7, TBC1D31, ZNF367, CCNA1, PIP5K1B, DAND5, LGR6, INTS8, LOC100506207, TBC1D15, GADD45G, LOC100507557, PHACTR4, PCLO, MARK1, POU3F2, ZNF92, VEZF1, AGXT2, SNTG2, TNFSF11, CLDN3,
FAXC, UNC80, NKAIN2, RBBP7, LOC100507316, PCED1A, ST6GAL2, TMSB15A

Low expression (519):
GOLGA3, PSMD12, MRPL44, WWC2-AS2, NSUN2, RALB, NOP10, MRPS27, RIOK2, DESI1, MRPS12, TTLL12, POLR2D, NDUFB8, ACTL7A, MRPL36, DCAF17, SLC13A4, AQR, NOL11, TMEM132B, ABCF2, TOMM22, PPM1G, URB1,
GTPBP1, DIP2B, AGT, DDX18, OST4, PRRC1, TMEM185B, SLC47A2, TIMM50, CCDC61, GRIN3B, GOSR2, JMJD7, GEMIN7, LOC100507311, CACNA1F, ZNF581, ADAM28, LOC100130548, CCDC32, TPM4, VTI1B, ELOVL3, SMG7-AS1, IMP4,
TSLIG3A, FEM1C, CSNK2A1, AVEN, PGGT1B, COMMD10, WDR36, ALPK3, AGFG2, ZNF473CR, MED15, AKAP7, SEMA3G, MPV17, S100A8, MTREX, KLB, ARSB, CASP16P, PRL, LRRC4B, BAHD1, TNFSF14, MRPL51, HCLS1,
PPP6R1, INTS13, FAM168B, GIP, TBC1D10C, EIF2B4, GZMB, MC3R, PENK, LOC145845, MIR23AHG, PHAX, RPL11, DRC5, ZC3H15, CD3G, HDDC2, YARS2, SLC30A5, PDZD8, TMED7, PPY2P, ETHE1, EMC7, NOB1,
LOC286083, EIF3J, SLC25A37, GJA4, CENPT, UBE3C, P4HA1, IFNA8, PDPR, LMBR1L, H3C11, SSBP1, MKLN1, RBM28, SAXO1, KRTAP9-9, SCO2, ARF3, WDR43, LOC100505985, CALN1, EMC4, FBXL17, SPATA42, ABCC1,
IRX1, PREB, NIP7, LIM2, ITGB1BP1, MTRR, LOC100132735, ACTR3, LMBR1, NAT1, TXN2, TXNL4B, HADHA, MRPL21, GCAT, GAS8-AS1, STAR, UBE2G1, NF2, ROPN1, GLIS1, FMO6P, EGR4, GPN1, CEACAM3,
TSN, ZNF106, RPAP1, CLINT1, LOC339874, UBE3A, ZIM3, TMEM130, THG1L, ATRAID, RPA4, C1orf87, MLC1, ABCE1, SLC7A6, MRPL43, CSNK1G3, SNRPD2, DLD, CST4, CALU, LOC283693, NFKBIB, ST8SIA3, INSL3,
LOC285095, FAM181A-AS1, UTP15, LOC100507513, HPGDS, IRGQ, ZDHHC7, RNF151, DEPDC5, UGGT1, WDCP, HVCN1, CTSE, COMT, DMC1, PRDM15, IPO8, CCDC27, DAP, NCLN, CDK7, TNPO3, EEF2K, JARID2-AS1, BRWD1,
CEP120, POLR3G, GRWD1, EMG1, CDC27, MMP11, PPIP5K2, PHLDB3, CYLD, ATP6V0A4, RUVBL2, NUDT2, LIX1, TANGO6, ERCC1, RPL31, CHD1, SNAP23, TNS3, ADGRA1, SUPT5H, FHOD1, SPRED1, TPI1, C7,
ATG12, G3BP2, LSM11, PTCD2, VASP, QDPR, TEKTL1, LCOR, LOC100507277, C10orf71, COL22A1, NDUFAF1, SH3TC1, CYREN, ASNSD1, DIMT1, SULT1B1, RIPK3, INPP5F, MYBBP1A, LOC100506922, SPACA7, SLC18B1, TENT4B, IRS4,
LEPROTL1, MPP4, CCL21, SMURF1, LPAR4, CHI3L1, PPP1R1B, MYF6, CLDN8, RARRES2, NIFK, RAB10, IRGC, TNFRSF13C, ATF2, PSMA8, HEMK2, THAP4, ADAM32, CSN2, LHX8, SNX2, SLCO1C1, PPDPFL, GLS,
TBC1D20, UBR1, SMIM5, SCO1, MFSD12, ABCB1, VPS39, SLC25A46, BCO1, DTD2, DCTN5, ANO6, CA5A, ZNF655, P2RY12, SRRD, XPNPEP1, SLC20A2, M6PR, UBE2Z, EHD1, POLR2F, LGI4, CLPX, TMEM170A,
SCD, PDZK1IP1, MAGEB1, SIX5, CST13P, TCTN3, CBARP, KCNQ1DN, PIH1D1, RTP3, HARS1, TACO1, FEZ2, COX10, PITPNB, ADPGK, CCDC198, DNAJB6, SPCS3, RPL4, INE1, LARP4, MIEF1, KCNV2, CUL4B,
SH3GL1P2, RBM19, HPN, ADAM17, PITPNC1, PDIA4, C9orf50, NME1, PREX2, STK10, PLG, OTOS, HIF1AN, CRKL, IFNK, ATXN3L, SLC25A31, PRMT1, NOS2, SHC4, XPO4, PRMT7, MTG1, CEACAM19, LPCAT4,
DEDD, ASCC2, PRPF31, DCX, UROS, TRAF3, TCP11L1, EMC6, NPY4R, IL1RAPL2, MRPL27, OSTC, PEX5, INSC, APRT, CSF2, PDCD11, MORN5, DCUN1D3, IL24, PLEKHA8P1, NMD3, ANKRD30BL, SND1, MIF,
RAB33A, TSR1, GALK1, AANAT, HCN1, PCYT1B, TAS2R1, ZDHHC24, H2AC16, PPIB, SEC23IP, MBLAC2, SH2D6, CYB5D1, LGALS9, INO80, ETF1, CBX3P2, LOC100130111, CBFB, AP2A1, GSPT1, DBI, PPFIBP1, WDR38,
TP53, CLPB, DUS2, PSMG1, SPPL2C, AARSD1, ADAD2, PLBD2, MAN2C1, GGN, TRAPPC12, AMELX, GET1, ZBTB12, NDEL1, LY6E, TMEM160, ROCK2, POLR1A, TLK1, TEX26-AS1, BTRC, SLC4A1AP, SPG7, SLC2A1,
SF3B3, TIFAB, MMP10, MPHOSPH6, CCL26, ANAPC13, PISD, MSC, RPL13, SIRAL2, PRAMEF11, NFAT5, ZNF286A, ATP6V1G3, MFAP3, BEND2, ESX1, AGPAT4, NAA15, LOC286059, TRIP12, MIXL1, ELAC2, ERF, ETV5,
LOC375196, TMUB1, PSMC4, VTI1A, RMDN3, SPNS2, HSPB3, ROS1, YTHDC2, DTX2, EPCIP, SELENOT, PTCHD1, PADI2, SPOCK3, TMEM208, NSAP11, ASIC1, PRKCQ, TLR10, MAS1, NOL10, LOC100129617, SNX17, GDPD2,
QPCTL, LOC100130964, SLC1A2, NIPA1, CREB3L2, ALDH18A1, UCK2, NT5DC4, RNPEPL1, OR12D2, KIRREL3-AS3, GFOD2, NOSIP, LINC02905, COX15, AMPD2, RPS16, SCGB3A1, TOGARAM2, FBXO31, SCFD2, SREBF1, PTEN, GPR156, ZNF746,
UGT2A3, GOT2, F13A1, MARK4, CNNM2, CALHM5, TBC1D4, ACTR2, SLC6A2, LCLAT1, EIF3D, CYB5B, MDGA2, DUSP5, VSIG10L, ASZ1, MTMR6, NOP16, TMEM138
